Set: 3',5'-cyclic-nucleotide phosphodiesterase activity (GO:0004114)
Species: Caenorhabditis elegans
Database: WormEnrichr library Coexpression Predicted GO Molecular Function 2018
Set type: genes predicted for the term from their co-expression with genes already linked to it

Genes (200):
T04C9.1, bar-1, aex-6, cpna-4, exp-2, flp-9, unc-49, glr-3, unc-77, lgc-56, dgk-1, jnk-1, eat-6, pkc-1, unc-13, kin-29, cho-1, mca-3, egl-19, dnbp-1, ceh-14, gar-1, inx-1, trp-2, twk-39,
tom-1, cpna-5, eat-4, lron-14, gbb-1, snt-7, cest-26, twk-17, sad-1, ckr-2, pck-1, gap-1, pde-1, npr-18, dop-3, mgl-2, trk-1, aex-3, ptp-3, sem-4, klu-1, ace-2, deg-3, glr-1, F10E7.9,
abts-3, unc-43, egl-36, ser-3, kin-2, kcnl-1, nhr-6, kcc-2, dop-5, tmc-1, unc-18, kvs-5, cka-2, tbc-8, cdk-14, ckk-1, snt-1, ncx-4, mbl-1, hif-1, glr-5, slo-1, saeg-1, rab-3, unc-80,
cha-1, lgc-39, soc-2, kcnl-2, npr-27, egl-21, twnk-1, clip-1, egl-2, lgc-46, cat-1, kin-36, unc-82, ubc-21, exc-7, ptl-1, dyn-1, cmk-1, shl-1, pde-6, F21D12.3, pef-1, gbb-2, dop-1, kcnl-3,
cca-1, unc-10, zfh-2, npr-3, syd-1, klu-2, plc-1, lgc-50, unc-25, gpa-3, avr-14, tub-2, tag-180, lgc-58, amt-3, gpa-2, scd-2, tyra-3, nkb-3, tax-6, egl-23, hda-4, unc-7, marc-5, cest-19,
daf-37, mrp-1, zyx-1, che-7, arrd-17, pitp-1, snt-5, npr-16, M03C11.1, pdfr-1, unc-36, camt-1, K11H12.9, H10E21.5, tba-5, unc-2, gpa-7, lin-18, B0198.3, pde-4, aldo-1, snt-3, daf-7, kvs-1, cal-4,
kvs-3, mec-4, nkb-1, flp-18, unc-31, sbt-1, ser-4, klp-4, cccp-1, npr-28, sta-1, unc-9, gem-1, flp-1, cfi-1, unc-14, ida-1, unc-53, unc-104, ubc-17, nep-2, unc-103, dkf-2, mec-1, snt-4,
mec-7, mef-2, slo-2, gpcp-1, seb-3, unc-58, aat-5, tpa-1, flp-7, mgl-3, shk-1, tbc-16, trp-1, dop-2, glc-3, lin-14, gar-2, odr-3, egl-3, shw-1, ccb-1, unc-16, dlk-1, gnrr-4, unc-73
